Gene set: Akinesia MP:0002690
Species: Mus musculus
Database: Enrichr library MGI Mammalian Phenotype Level 4 2024
Set type: genes associated with a phenotype
Resource: http://www.informatics.jax.org/

Genes (18):
Ddc, Map6, Snap25, Slc12a5, Adgrg6, Slc12a6, Drd2, Vamp1, Gba1, Lgi1, Khdrbs2, INS, Scn4a, Dok7, Scn1a, Htra2, Mecp2, Inpp4a
